# K63-linked deubiquitinase activity

Organism: Caenorhabditis elegans
Source: Gene Ontology annotations
Aspect: molecular function
Evidence codes: IBA biological aspect of ancestor

Hydrolysis of a ubiquitin unit from a ubiquitinated protein linked via the Lys63 residue of ubiquitin.

Genes annotated directly (2):
- cyld-1 (ubiquitinyl hydrolase 1): enables, IBA
- otub-4 (ubiquitinyl hydrolase 1): enables, IBA

Identifier: GO:0061578
Synonyms: K63-specific deubiquitinase activity; Lys63-specific deubiquitinase activity
Parent terms: is a deubiquitinase activity
